ZNF397 (zinc finger protein 397)
Homo sapiens, ChEA3 tissue library, other lower GI

Content: genes co-expressed with the factor in samples of this tissue

Co-expressed genes (300):
SREK1, SCAF11, MDM4, HOOK3, MRE11, ODF2L, ZKSCAN1, ZNF431, THOC2, ZNF440, ZNF37BP, TRIM13, N4BP2L2, RUFY3, ZNF100, CEP135, GPALPP1, RBM39, NAA16, PLEKHA1, CCNT2, NKTR, EIF4E, ARID4B, DNM1L,
ZFYVE16, CTD-2245F17.3, SENP7, NEMF, RP11-632K20.7, CCDC66, ZNF708, DHX36, ICA1L, MRPL42, PNISR, ZNF347, ZNF714, CARF, CHORDC1, RBM25, UBN2, TYW5, ATXN3, SFPQ, SNRNP48, ZNF326, ZNF136, S100PBP, PHIP,
ZNF680, ZMYM6, UEVLD, CEP57L1, ZNF493, ICE2, EMC2, OTUD6B, NSD3, FNBP4, CEP83, CLHC1, XIAP, RP11-313J2.1, U2SURP, EFCAB7, TAS2R20, DNTTIP2, BCLAF1, CEP43, ZNF559, RP11-64D22.1, THOC1, APPBP2, CEP290,
KLF8, SANBR, OMA1, ZNF432, ZNF197, SCAI, SLC33A1, IFT80, GTPBP10, HNRNPDL, ZFC3H1, PPM1K, ZNF615, ZNF626, LUC7L3, RP11-474D14.2, CLK4, RNF170, BAZ1A, AEBP2, SRSF10, ZNF107, CRLF3, SENP6, ZNF43,
VPS50, C5orf24, SINHCAF, ZBTB10, RFX3, EFCAB13, RUFY2, ASB4, HSDL1, RP3-382I10.7, DBT, FBXO22, ZFP14, MTF2, FRA10AC1, ZNF37A, ZNF439, ZNF709, ACVR2B, KLHL28, SRSF11, SEPTIN14, GTF2H2, CACUL1, AACSP1,
TAF1B, ZNF33B, KIAA1958, ZNF486, ODR4, ZNF841, ORC2, HAUS3, ZNF443, RNF180, ZNF780B, CCT6A3P, RASA2, FZD3, TAS2R14, ZNF641, NAA15, ZNF225, E2F5, SUV39H2, ZNF595, SMC6, SMC5, DDX6, ZMAT1,
PIGA, KANSL1L, ZNF248, KTN1, ZNF799, ARID4A, MIGA1, TRMT9B, ZNF660, ANGEL2, CTDSPL2, CCDC117, TRA2B, RFTN2, MTREX, FNBP1L, ATRX, TTC14, ZNF33A, TIA1, MTX3, RBBP8, ZNF257, ZNF253, TMEM167B,
MYSM1, RP5-966M1.7, ZNF44, ZNF506, PPIL3, POLI, DYNC2LI1, PM20D2, GOLGA8J, BICD1, CCAR1, NHLRC3, CERT1, ZNF117, STAM2, AC026348.1, BDP1, AGO3, GEN1, ZNF292, THAP6, PURA, ZNF268, ZNG1A, SLC68A2P,
ZNF441, LRRC34, PRKAA2, CLK1, HERC4, WDR35, PP2D1, YIPF6, GPBP1, CNOT7, ALG10B, CCP110, APPL1, TRNT1, AL354822.1, SMU1, HP1BP3, ZFP30, DCAF17, AC007000.10, ZBED8, ZDHHC17, NUP43, RP11-192M23.1, TMEM68,
CSPG4P12, DUS4L, PAPOLG, PHC3, GCFC2, GCSAML, KRR1, ZMYM5, IFT81, ZNF84, FCF1, PTBP2, CBR4, RNF115, CEP44, DPY19L1P1, DDHD2, TRMT13, UBE2W, CEPT1, SYNCRIP, MAGT1, FGFR1OP2, ZNF737, ZNF616,
METTL14, ZNF195, SLC25A36, BIVM, RBM26, TRIM33, PAN3, ZNF264, PHF6, EXOC1, SPEF2, GXYLT1, BBIP1, PRPF40A, MTMR7, KATNBL1, ZNF675, ZMYM1, USP47, WDR5B, CCDC82, SOCS4, NUFIP2, FBXO45, PAWR,
DMTF1, CEP85L, ALG6, ZFAND4, TMEM170A, REST, ZNF572, DGKH, PCDHB12, TIGD7, PTCD3, MMS22L, TRIM52, CDH12P2, TCERG1, PHF11, CEP95, ESCO1, IFT74, RP11-526D8.11, RP4-800G7.3, FAM76B, NPIPB9, MFSD8, MBTD1
